# hsa-miR-4310

Organism: Homo sapiens
Source: Harmonizome dataset TargetScan Predicted Conserved microRNA Targets
Set type: microRNA
Association: target gene-microRNA associations predicted using conserved miRNA seed sequences
Measurement: association by computational motif search

Genes (546):
SKIC3, USH2A, EIF1AX, CARNMT1, ARPP19, ATXN7L1, ARMCX5-GPRASP2, SNN, HOXD9, NEDD4, PARP15, SGCB, FAM120C, KMT2A, GPRASP2, PRKACB, GAS7, ARMCX3, PLEKHH1, KLHL21, SYNDIG1, PRR16, PJA2, EFNA5, CDC42BPA,
WASHC5, ELK4, LOC100505549, MEF2C, RUNDC3B, DLEU7, TNF, TLCD2, BLTP2, WNT11, MLXIP, SLC26A4, PDCL, ELL, ZBTB18, SLITRK4, EPHA7, VPS35, XPNPEP3, ZC3H12C, TSPAN12, CSTF3, KDELR2, STC2, PDZD11,
CCDC121, YWHAH, CSRNP2, SLC39A10, GMFB, SPATA13, RFC1, HSD17B8, BSDC1, JADE1, DNMT3B, RORA, ASH1L, GABRA6, NR2C2, C2CD4C, TMEM63C, SMURF2, RS1, NT5M, TBC1D4, BTF3L4, RGS5, BCAM, GRM8,
SMU1, CDC50A, DCTN2, ARID5B, ZFHX3, ZFYVE28, LRRC4, ILRUN, CHMP1B, TWF2, PRSS54, MTUS1, PIP5K1A, UBE2G1, GRM1, MYO5A, RAB3GAP2, YTHDF1, CEP20, DCUN1D3, VAV3, TCAF1, ABCE1, HACD2, SLC35F5,
TRA2B, PEG10, MIA3, PPP6R2, PTGS1, GABRG2, PCGF5, LGSN, ETS1, MYT1L, RCOR1, KIF23, MAOA, CUL5, ANKIB1, PRDM16, ZBTB34, CCER1, EVA1A, PCGF2, PTBP3, HSPA12A, EIF5, MEIS2, ABHD17B,
LARP4, WAC, NPAS3, KHDRBS2, GPR65, RWDD4, VDAC1, UBR5, WNT2, SLC20A2, NF1, CFAP44, CDK2, AQP11, CXCR6, HYCC2, QNG1, BCL11A, SHANK2, CCDC88A, DIP2B, ASB4, TRIP11, CAB39, UBP1,
PVALB, GAREM1, ZNF654, CFTR, DCAF12, NHSL1, TUBD1, HPSE2, PRP4K, ZNRF2, MACROD2, ANO3, KCTD2, ACSL4, GPR12, ABHD15, SLC19A3, LCOR, SLC35G1, SYDE2, RBM24, FCHO2, SERTAD2, SCARA5, VPS4A,
FKBP9, MYO1E, PLS3, SREK1IP1, HOXA5, ETV5, PIP5KL1, MTMR12, HMOX2, CNKSR2, NOTCH2, LRRC8E, TCF7L2, PPP2R3C, KLLN, GALNT6, MED26, ANTXR1, TRIP6, NR3C1, CCT5, C12orf76, LDLRAD4, TSPAN5, WASF3,
BNIP3, ALAD, LOC154872, LPGAT1, CD207, USP42, ZNF235, TBC1D8, UNC45B, FKBP14, EHBP1, STYX, EPB41L1, RCAN2, SUN2, EPHA5, TET3, TRAF6, CEP85L, VAT1L, YTHDC1, ADCYAP1R1, UBE2Q1, SAMD5, TENM3,
SGMS2, NEDD9, FXR1, ETNK1, NDFIP1, AJUBA, KITLG, FTSJ1, PDE3B, PABIR2, PATZ1, NSG1, PCBP1, MTMR3, TBL1X, RBFOX1, CELF1, TGFBR3, FAM76B, COXFA4, KIAA1755, UBQLN2, EFR3B, ABHD2, EXO5,
ZFPM2, LRP1B, CACNA1E, ARRDC3, CHD6, XPO7, RAD23B, ACVR2B, TLCD5, FBXO10, FGF9, HS2ST1, CNP, BTLA, BCLAF3, SEPTIN11, KDM6A, TP63, UBQLN1, RIMKLB, PPP6C, HIC2, RAB22A, WDR33, GLG1,
HNRNPA2B1, DOCK3, MIEF1, TSHZ2, HMGB3, MCTS1, SLC2A3, GRK3, PCDH19, GIPC2, RAI14, ZNF704, BTBD7, NRP2, SALL1, DCC, SPIRE1, DIPK1A, GORAB, FAT4, RUNX1, RPS6KA3, DPH6, SERTM1, VAMP1,
NFIA, GPCPD1, ESR1, NOVA1, DYRK1A, APPL1, CACNA2D1, ZDHHC18, SHC3, ATP11B, DLG4, AMOT, FBXO45, MBD1, ATP1B2, WWP1, FRS2, HERC2, PALM2AKAP2, TBKBP1, UBE2O, ZMYM2, PCBP2, GPM6A, LEMD3,
ACTR2, KPNA1, LENG8, PRKCG, DESI1, CREBBP, ANKRD6, RBMS3, PPM1B, SINHCAF, CLCN5, CBFB, OSR1, ABHD13, RAB11A, FEZF1, GPATCH8, SRSF2, PPP2CA, PNISR, FURIN, SUZ12, LINC01600, ABL2, SPIN1,
DCBLD2, SRGAP1, SH3GL2, FAM110B, ZCCHC2, SORBS1, PCDH17, NPAS2, UBE4A, FOXO4, DCUN1D1, MYO10, MTMR9, SYN2, FGF7, PLA2G3, FBXW2, SOST, NSF, DLX6, TRABD2B, GLO1, EIF2S1, MORF4L1, BRD3,
CSMD1, GGCX, SUFU, TCF4, MAPKAPK3, ST13, AAK1, VCL, IPO9, TP53, MORF4L2, ADCYAP1, ASPNAT, ANK1, GOPC, CDC23, PADI1, ARNT, DLL1, SPTY2D1, FBXO21, VAMP8, HAPLN1, C17orf75, SHB,
SH2D2A, PEAK1, ITSN1, PLEKHA6, KNCN, S100A16, PDE4D, RBM12, GANC, LMO3, TNRC6B, PTPRO, CDK6, KPNA3, EYA3, SLC35B2, TMEM260, EDA, NUFIP2, ARHGEF11, ENC1, SSPN, GNA12, DNAJB2, CNR1,
SEC23IP, CELSR2, BCL2L11, LRCH1, AKAP13, MFSD8, UQCC1, FAM110C, FBXL20, CAMSAP2, ESRRG, AK2, MAN2A2, UPRT, FGD1, SLC6A17, LYRM7, PURB, FERRY3, MAPK14, RIMS1, TLK1, TIMP3, MTMR4, XRN1,
CNOT3, PLCB1, ETV1, SNTB1, NUDT4, EBF1, THSD7A, PDPK1, SOWAHC, CSNK1G2, MEF2D, RBBP4, VGLL3, IL6R, AGO1, VCP, ATP13A3, CYGB, AK4, PPARGC1A, DCLK1, RASSF5, NOL4L, HIPK2, HAUS2,
MARCHF3, SPTBN4, FRYL, NUMBL, SPRY3, MPP2, MAP1B, SLC7A1, RIMKLA, TMEM245, TMEM181, DCP1A, BRPF3, TCEANC2, DCUN1D5, TTC28, LUZP1, PPP1CB, SPRED1, ZNF148, ZBTB38, CCDC50, XIAP, SMAD2, SV2B,
AMMECR1, RIMS3, BCL2, NKD1, SRGAP3, MKLN1, PRTG, DGKB, PPM1E, SERBP1, MFAP3, TARDBP, RNF222, CREBZF, KLHL24, CNOT6L, AFF4, PGR, ITPRIPL2, LPP, TMEM135, MTF1, PCGF3, SEZ6L, SEPSECS,
IGF1R, NUAK1, TNPO1, BTG1, SLC8A2, MAPK1IP1L, UBN2, TBC1D25, RASSF8, CALN1, MTX3, INO80D, RUNX1T1, FOXP2, MAP3K2, RLIM, ATXN1L, CREB1, SMC1A, NFIB, CREBRF

Link: http://www.targetscan.org/cgi-bin/targetscan/vert_70/targetscan.cgi?mirg=hsa-miR-4310
